Choroidal dystrophy central areolar
Homo sapiens, Enrichr library Rare Diseases AutoRIF Gene Lists

Set type: genes associated with a disease
Resource: https://amp.pharm.mssm.edu/geneshot/

Genes (14):
- BBS1 (Bardet-Biedl syndrome 1)
- BBS10 (Bardet-Biedl syndrome 10)
- BBS12 (Bardet-Biedl syndrome 12)
- BBS4 (Bardet-Biedl syndrome 4)
- COL18A1 (collagen type XVIII alpha 1 chain)
- CYP4V2 (cytochrome P450 family 4 subfamily V member 2)
- ERG (ETS transcription factor ERG)
- GUCY2D (guanylate cyclase 2D, retinal)
- PRL (prolactin)
- PRPH2 (peripherin 2)
- REN (renin)
- RPE (ribulose-5-phosphate-3-epimerase)
- SPATA7 (spermatogenesis associated 7)
- TYR (tyrosinase)
